# ZKSCAN8 (zinc finger with KRAB and SCAN domains 8)

Organism: Homo sapiens
Source: ChEA3 tissue library, hematopoietic
Content: genes co-expressed with the factor in samples of this tissue

Co-expressed genes (300):
RP11-1195F20.7 ENTREP2 RPL39P34 RP11-203I16.7 RPL5P27 OR9H1 MRPL50P4 FKTN CRHBP PHKBP1 RP3-366N23.4 KATNA1 ZNF683 RP11-528A10.1 ATXN1L MAST4 SETBP1 PINK1 SNRPEP7 DIXDC1 ACOT6 MECR ZDHHC14 RFESDP1 C1orf50
ZNF205 BEND3P3 SCML1 HNRNPA3P10 SHLD2 CTC-260E6.9 GAPDHP40 MTND2P30 RLF AC092638.2 CD80 RWDD2B C1DP2 HMGB1P24 SLC35A5 CTD-3018O17.6 MYCT1 CLCN1 SPATA31D2P YIPF1 RP11-507K13.6 CCDC179 FRMD4A TMEM200A EMC1
PPIAP2 AC133141.1 P2RX7 WDR41 TRBV12-2 MYSM1 ANKRD62P1 HDAC1 PARD3B H2AZP4 RPL35AP19 PGAM4P1 WNT4 RAB21 EXOSC1 ARHGAP24 ONECUT1 POM121L1P RP11-274J2.1 RP11-974F13.5 PADI3 GRB14 REC8 CTD-2377D24.2 MTND2P4
FAM227B RP11-231N9.1 LARS2 CEP68 CHD5 RP5-994D16.12 WIPF1 GDAP2 RP11-974F13.1 PKHD1 DLGAP3 UNGP3 MBLAC2 TCOF1 AC007563.4 AC115115.4 HNRNPA3P12 UBE2F-SCLY RPL36AP53 CTB-51E13.1 PROM1 SUGT1P2 IARS1 SF1 EID3
RBM4 BRD2 MTFR1L C17orf67 CCR10 FYCO1 ERICH3 OR10J2P C20orf202 AIMP1P1 MMP28 SMIM29 CYCSP2 ZNF841 MANF PDCD6IP BBS12 NUTF2P8 ZNF181 OBSL1 CTC-447K7.1 RPS24P14 RP11-747H12.7 GUCY1B1 PMCHL2
CNIH1 SLC6A6 RAB3D DDX17 CTD-2583A14.10 KMT5B MTND2P13 VEZF1 MAN2A2 TBC1D5 MTND2P19 DDX39B RTN1 KLHL31 TCF20 CDH12P4 PRTFDC1 IGHJ3 RPS7P6 PIK3R1 SMG1 SNRNP48 TRBVB SFPQ RP11-215A21.2
RP11-252P18.1 SLC25A39P1 LL0XNC01-16G2.1 IMMTP1 GNB4 LRP6 UBE2Q2P2 MUM1 COG2 EOGT SLC25A24 TMEM238L IGHV3-79 DDX3X AC145141.1 FIGN ANKRD13A RP11-302K17.3 DENND10P1 RAB10 LENG8 GSE1 ZFAND4 FBXL20 USP9YP34
RSRP1 FAM199X F11R WASH5P MAGI3 IGHV3-30-2 OGT KLF13 RP11-17M15.2 PAXBP1 RASGEF1C H1-7 TPT1 MADD MTNAP1 ACTR3 LANCL1 GALNT6 FBXO30 DYNC1LI1 ARRDC3 KCNK2 RALGAPB TMEM67 BNIP3P24
SLC17A8 MAPK8IP3 RP11-231C14.6 MEX3C KLHL11 MTIF2 RP11-12A20.4 CGGBP1 TERF1P2 OR2C3 RSRC2 SRSF5 RP11-468N14.11 UBE2L2 RBPJ AKT2 RP11-603J24.7 FXYD1 RBP2 PNN FAM156A RP11-342L8.2 VPS8 PHF1 HNRNPL
RP11-526A4.1 LIMS1 SMIM35 CPEB4 LIMD1 AP5M1 UBQLN1 AC006539.3 PLGLB1 MAP4K3 AC004985.12 MRRF RP11-81A1.3 SMIM17 PPP3R1 TMEM150B ACBD4 RPL23P11 RP11-463C14.1 RTN4 SRRM2 RP11-544M22.13 RP3-431C21.1 ZFR RP11-488L18.4
HNRNPA3 HTR1F ZNF664 RNPC3 RP11-578O24.2 PRKAA1 AC093162.5 DDX24 FBXO28 MED27 AASDH AC000078.5 FAM3B NUFIP2 MTHFD2L RP4-816N1.8 GOLGA6L9 CCDC188 AGAP12P KDM5C HGS TDRD15 RPS10P2 CICP14 AC008265.2
OSR1 GS1-531I17.2 LRBA ESYT2 RP11-452J6.2 RP11-23J9.7 TSPAN6 RP11-762I7.5 MTPAP RPS27AP2 PBX2 PKD1P1 CNN2P9 SLC2A3P4 ITPRID2 RP11-512F24.1 ADAM33 METTL21C IGHV3-33-2 RP5-874C20.8 TPM3P4 CCNI RP11-114H24.2 TTN DLST
